# negative regulation of keratinocyte proliferation

Organism: Homo sapiens
Source: Harmonizome dataset GO Biological Process Annotations 2015
Set type: biological process

Any process that decreases the rate, frequency or extent of keratinocyte proliferation. Keratinocyte proliferation is the multiplication or reproduction of keratinocytes, resulting in the expansion of a cell population. (Gene Ontology, GO_0010839)

Genes (13):
- CASK (calcium/calmodulin dependent serine protein kinase)
- CD109 (CD109 molecule)
- CTSV (cathepsin V)
- EFNB2 (ephrin B2)
- INTU (inturned planar cell polarity protein)
- KDF1 (keratinocyte differentiation factor 1)
- KLF9 (KLF transcription factor 9)
- MED1 (mediator complex subunit 1)
- PTPRK (protein tyrosine phosphatase receptor type K)
- SFN (stratifin)
- SLURP1 (secreted LY6/PLAUR domain containing 1)
- SNAI2 (snail family transcriptional repressor 2)
- VDR (vitamin D receptor)

Link: http://amigo.geneontology.org/amigo/term/GO:0010839
